# RI1

Organism: Homo sapiens
Source: Harmonizome dataset DepMap CRISPR Gene Dependency
Set type: cell line
Association: gene-cell line associations by sensitivity of cell line to gene knockdown
Measurement: relative cell proliferation

Activated B-cell Type cell line (Cancer Dependency Map)

Genes (834):
MAPK4, CPLX4, RAB27B, MC4R, TNFRSF1A, ST8SIA3, PIK3AP1, SPIB, C18orf54, BTK, ST8SIA5, GYG2, ELAC1, ATP8B1, LYN, VPS26C, CDH20, NFKBIZ, HGH1, DRC4, SLC25A15, ARK2C, PLCG2, TTC9B, CARD11,
HELT, RNF152, WAS, RNF212, RAX, STAM2, ARSL, MUL1, ACAA2, GRTP1, SERPINA5, ZNF80, BLNK, ADAMTS2, PPP3CA, ZNF398, RAP1GAP, COMMD7, REL, MGAT4B, VTA1, WDR87, NEDD4L, FCAMR, BEST2,
RRAS2, CD79B, ZNF566, CAMP, SLC9D1, SCRIB, ZNF384, IZUMO2, CYP2W1, DPEP1, SPNS3, ZNF571, C19orf47, OTOS, SCGB2B2, ERICH4, C1QB, ZNF780B, GP1BA, SMIM17, CLC, WASHC4, SOX11, WDR20, COL4A1,
ZNF749, ADAMTS13, ATP4A, ZPLD1, ZNF793, OR14A16, PACSIN2, BCL10, ZNF829, SPRED3, CRYBB3, DYRK1B, AKT2, SLAIN1, PIK3R1, MSL3, TRIM10, ZNF174, SPATA2, NFKB1, NOXA1, IRF2, ADGRE1, PER2, C6orf15,
CARTPT, RASSF2, SCUBE2, IDUA, FAM180A, GAS6, TMEM121B, LRFN3, TMEM255B, DNAJC7, TH, FGFRL1, DGLUCY, TFF1, DCC, ADAMTS10, MSH5, GJB4, LMO7, FANCD2OS, PPM1A, TMEM51, PPP2R3A, PPP1R26, ZBTB7C,
ASIC3, PAX5, ZKSCAN8, CCNP, CLDN4, TMEM176A, USP35, CD19, RAB21, PCDHA4, ITSN2, H3C2, MYOM2, ITPR3, C1QTNF6, SCEL, ZNF569, C18orf32, PCDHB7, SLC26A6, CSF2, TWIST2, KIF2A, C1QA, CIZ1,
OR2B11, SLC39A4, BCL6, STK4, ATP2B2, SPATA2L, ZNF599, PRKCB, MAPK11, RHOXF2, GPR68, TF, HES2, CCDC9B, CYP1A2, B3GNT6, HORMAD2, POU2AF1, CHST4, SLC17A4, GRP, RNF113B, API5, PRSS50, LIME1,
CNOT12, INPP5A, RSAD2, FAM193A, HRH2, WFIKKN1, FUT6, NUP37, MRGPRG, EBF1, STAG1, ZFAT, CYP21A2, NUDT5, SNX9, PRKCSH, SHMT1, TSPYL1, PIK3CD, PRDM16, ARPIN, DPF1, PHLPP1, SPINT2, SLC45A1,
EML1, CYB5D2, ZNF460, GPR156, ZFYVE28, FUT1, CSK, CALML4, FXYD3, TGDS, PCDHB4, ADAMTS6, WASHC5, VPS35L, FUT7, MLF2, CFAP410, EGFL7, MZB1, KIAA0319, PLD4, LIPG, CCDC27, EMP2, CACNA1A,
KLF8, DIXDC1, TAGLN, GGN, ZNF790, ZDHHC7, CDKL1, SCNN1D, CWC27, PRND, TAP2, ZNF3, ACP7, KDM6A, SERPINB5, POU4F1, TMEM108, C19orf12, GORASP2, KDM5A, NCCRP1, UGT1A3, DSCAML1, CDSN, MKI67,
TALDO1, PTDSS2, BBS9, ALDH4A1, GOLGA3, LOXHD1, ZNF490, CHD3, RHOXF2B, CFAP91, PCDHB5, AGXT, INPP5J, ZZEF1, KLF12, ARHGEF35, EIF4E1B, CREB1, SKIC2, PCOLCE2, ATG4B, ZNF383, ZNF613, MAB21L4, SSH2,
C3orf22, NEFM, OR6A2, DERL1, UGT1A1, EPB42, DDAH2, DLG3, SPIRE2, DPPA5, RTN4RL1, PTPN21, C19orf67, ZNF185, OGFOD3, ETS1, OR1L8, SIPA1L3, GJB3, OR4D6, STC2, MGAT2, CBARP, CDH4, UNK,
MARCHF10, SLC7A9, DNAJB8, GGT6, IKBKB, ARHGAP19, G2E3, CTRC, MIDN, FAM167A, PLXNA2, CDK10, CCDC22, EXTL1, ZNF649, THBS2, TAAR5, SYK, DNAAF3, KDF1, OTX1, JADE2, ASF1B, DMRT3, MIEF1,
TMBIM1, SCN4B, SPTBN4, PACS2, BAG6, TAS2R40, KCTD5, SH3BP5, NR5A1, GANAB, SH3PXD2A, VPS37B, REXO4, ZNF76, CDHR3, GRK4, CACNG2, UNC13D, XYLB, CNOT4, ZC3H10, MEIS3, SH3YL1, PCDHA1, IGSF8,
ARSF, BMP2K, FPR2, CPNE7, MCTP2, ELAVL3, KLHL1, PLEKHM3, GAL, GLS, NUDT3, ASB10, SHARPIN, CATSPERG, WWC2, PHF20L1, CD79A, CYP1A1, SIN3B, MEF2B, C1orf210, TRIM42, ADGRL1, VPS37C, CDC50B,
OR2A5, LMAN1, SEC22C, KRTAP10-2, PRKCG, LYPLA2, GPR6, GPS2, STK11IP, TMPRSS7, IKBKG, ESPNL, DPPA2, ETV7, OR2M4, DEPDC5, STMN1, OR10V1, TNFRSF25, SND1, DUS3L, PYCR3, STXBP2, LTA, PBX2,
ADAMTS14, ARSI, MORC1, CLPS, KLHL25, SLC2A2, RBBP8NL, VENTX, PIGN, ING1, KDM5C, ITPKC, PSME3IP1, TTC7A, IRF4, ZFAND5, CTNNBIP1, MATR3, SURF1, TRABD, MTMR4, NUDT8, KNDC1, ILKAP, CLEC10A,
RAB19, ZNF875, TRIM33, SULF2, LGALS14, MSL2, OR2V2, GDPGP1, ZNF467, PLA2G4B, MICOS13, DYM, MORF4L1, B3GNT4, UCN2, CDH15, RETNLB, GPR55, VIT, RAB3D, ICA1, CTIF, NEURL1B, H2AC1, TCTN3,
NMUR1, RGMA, TDG, ABCG5, ATP1A3, CLHC1, SLC27A4, MAPKAP1, DYNAP, ZFP30, CELSR3, TRPV6, CD7, PROKR2, TSPOAP1, DGAT1, WASHC3, ARHGAP8, HDC, SMYD3, SAXO5, FA2H, MPC1, FFAR1, NCOR1,
OR2B2, LRFN1, BCORL1, GPATCH8, NOD1, RAB40B, MCRIP1, PIAS3, FNIP1, GPR160, FAM174C, MAGEA8, COLEC11, ZNF648, ELOA, SDS, FN3KRP, SCUBE3, DCUN1D2, PCBP3, CRBN, ATP13A1, CIBAR2, ARID1A, KCTD17,
FAM86B2, SLC14A2, PGLYRP3, KSR2, AFAP1, FZR1, RAB13, KRTDAP, IGFBP1, KLK4, IST1, TSC1, PEDS1, ARHGAP45, GATAD1, SLC16A11, HLA-A, TPRA1, ASPG, ZAP70, MXRA8, NBPF3, KATNAL2, PRKCZ, BRMS1,
VPS26A, MGAT1, OR1E2, OR10C1, CHRNA4, MPC2, WBP2NL, IGLON5, FEM1A, KLK8, ATP2A3, WDR88, ECM1, TSKU, SH3GL1, B3GAT2, SLC25A11, CHFR, TMEM240, SAFB, OCRL, CHMP1A, HAPLN4, SCAF1, SUMO1,
CHTOP, PLA2G4F, LRRC2, ARAF, FAM76A, CYRIB, MUC5B, TMCO4, FBXO11, COMMD2, LGALS7B, ITGA11, SLITRK2, ZNF619, TASP1, AK2, TACC2, SLC41A2, TECPR2, CCDC39, GCM2, NDUFA10, CASTOR2, SCMH1, CCDC93,
ACAP3, AUP1, TC2N, PRODH2, AP5S1, DNASE1L1, ABHD16A, CNGA4, PATL1, USF2, CCNDBP1, ANKRD11, HIPK4, UGT3A2, SREK1IP1, OR2Y1, KLHL6, ZBTB38, CCDC106, BNIPL, COL22A1, CEP164, KLF11, NSD2, IGF2BP3,
TNFRSF1B, B4GALNT4, SPATA22, OR1Q1, PSME4, COX6A2, STT3B, ANKRD16, NHS, FASTKD5, MBNL1, NPHS2, HPCAL4, TRPM2, CLPB, PIEZO1, TMEM47, GCC1, C4orf36, PIGQ, TP53I3, ZSCAN2, CNOT11, SLF2, GJB5,
MSN, EMILIN2, AMBN, SLC22A4, IKZF5, CHRD, ADH7, THRSP, EPX, UVSSA, ARID1B, TMEM176B, FSCN2, JAKMIP3, SLC35G5, SLC20A1, PPM1F, HLA-DPA1, RPRML, NPRL2, BCL7A, POTEH, CCDC68, TMEM129, ZNF503,
ARHGAP36, NOS1AP, ZBTB2, CRB2, MMD, SBSN, RNF207, APOA4, OR10A4, HCN2, OR2T27, COX14, TSHZ2, CFB, GDF1, RAVER1, CHRNE, GRAP2, ZNF461, CHST8, DPEP2, OTUD7A, ZNF34, PLPPR2, H4C2,
MGAT5B, PTCH2, ALAS1, OR7G1, UBE2G2, RNF166, UQCC2, CKAP4, OR1M1, SPMIP7, SCRT1, SCD5, MAP1LC3B, RAB42, EMSY, MYB, FAM124B, KCNMB1, OLFM4, ATF6, KRTAP19-3, AGAP1, DDX28, GHSR, FCHSD2,
TRABD2B, OR1I1, AJUBA, GCSH, CFD, ATF7IP, GRHPR, STK32B, TSC2, FOCAD, CHUK, APLF, PMM2, IDH3G, LGALSL, ATP5MC2, SDHAF2, PXYLP1, SDHA, GPR25, FBLIM1, SIGLEC15, FLI1, ARL8B, OLFM1,
KCNJ10, NR2C2, ZMYND8, TRIM28, CEACAM19, RCVRN, KLF7, ELF2, PASK, USP46, NRDC, GALNS, KRTAP12-2, CANT1, C1QTNF1, PIGV, TNRC6B, KRT4, HAX1, CORO1A, NDUFA9, MNT, DYNLT1, AKAP1, LY6E,
LRCH4, CHD5, PPP1R16A, GPR4, CDK5, GIMAP1, CBFA2T3, CD4, SPATA3, NEK11, ELAVL1, KLHDC3, DARS2, ATP6V0A4, SHISA5, ZNF777, ZNF84, SMAD7, CHPF, OR2T2, XAF1, MAN2B1, EHD1, AMDHD1, LCN2,
MGAM, VPS36, PSORS1C1, GPC3, NOXO1, MEF2D, TUBB2A, OR4C6, SAP30, KCNG4, MAGT1, ZNF24, MINDY1, KRTAP9-8, WDR93, ARHGAP25, ARHGEF5, ADRA1A, SEPTIN4, PTEN, SLX9, PRMT2IP, SIRT3, OR1K1, OR2T35,
ELOF1, HAS1, MRPL1, SLCO2A1, UXS1, SLITRK3, IVD, TTLL2, TRPV1, SLC52A3, PLCL2, KMT2A, NSD1, PVR, KIF17, JAKMIP1, DPEP3, RER1, SAG, SSR4, NMNAT1, LRRC38, ARF6, NOS2, GRN,
DOCK8, ITGA9, HNRNPH2, UROC1, OR10H1, PENK, RPRD2, MOB1A, LGALS9C

Link: https://depmap.org/portal/cell_line/ACH-000398
